CORUM
Organism: Mus musculus
Source: Enrichr
Each entry lists subunits of a protein complex or assembly.

Rab5 GDP/GTP exchange factor complex (mouse): Rabep1, LOC100046940
Raf1-PP2A core enzyme complex (Ppp2r1a, Ppp2ca), untreated (mouse): Ppp2r1a, Ppp2ca, Raf1
Raf1-PP2A holoenzyme complex (Ppp2r1a, Ppp2r2b, Ppp2ca), PDGF stimulated (mouse): Ppp2r1a, Ppp2r2b, Ppp2ca, Raf1
Rag1-Rag2 protein-DNA complex (mouse): Rag1, Rag2
Rag1-Rag2-Ku70-Ku80 protein-DNA complex (mouse): Xrcc5, Xrcc6, LOC100044461, Rag1, Rag2
Rb-NeuroD1-Ngfi-B complex (mouse): Rbl1, Nr4a1, Neurod1
Ripk2-Nod2 complex (mouse): Ripk2, Nod2
Ryk-Dvl1 complex (mouse): Ryk, Dvl1
Ryk-Wnt3a complex (mouse): Ryk, Wnt3a
Ryk-Wny1 complex (mouse): Ryk, Wnt1
Ryk-Wny1-Fzd8 complex (mouse): Ryk, Fzd8, Wnt1
S100A10-annexin 2 complex (mouse): Anxa2, S100a10
SIRT1-HNF4-alpha-PGC-1-alpha complex, in response to fasting (mouse): Hnf4a, Sirt1, Ppargc1a
SMAD3-VDR complex (mouse): Smad3, Vdr
SNARE complex (Stx4, Stx6, Stx7, Vamp3, Vamp7, Vamp8, Vti1b) (mouse): Vamp8, Vamp7-ps, Stx7, Vti1b, Stx6, Stx4a, Vamp3
SNARE complex (Stx4, Vamp8, Snap23) (mouse): Vamp8, Snap23, Stx4a
SNARE complex (Vti1b, Stx6, Stx7) (mouse): Vti1b, Stx7, Stx6
SP1-E2F1 complex (mouse): Sp1, E2f1
SWAP complex (mouse): Swap70, Nucleolin, Parp1, Gm9118
SWI/SNF chromatin-remodeling complex (Mecp2, Smarc) (mouse): Mecp2, Smarcb1, Gm8494, Hdac2, Sin3a, Smarca2
SWI/SNF-related complex (mouse): Mecp2, Smarcb1, Gm8494, Hdac2, Sin3a, Gm7004, Smarca2
Sarcoglycan-sarcospan-complex SG-SPN (mouse): Sgcg, Sgcd, Sgcb, Sgca, Sspn
Sarcoglycan-sarcospan-dystroglycan complex (mouse): Sgcg, Sgcd, Sgcb, Sgca, Dag1, Sspn
Scrib-APC-beta-catenin complex (mouse): Apc, Ctnnb1, Scrib
Sdc2-Ephb2 complex (mouse): Sdc2, Ephb2
Sec61alpha-CollagenIV-Hsp47 complex (mouse): Col4a1, Sec61a1, Serpinh1
Sh3kbp1-Cblb-Egfr complex (mouse): Sh3kbp1, Cblb, Egfr
Sh3kbp1-Cblb-Pdgfrb complex (mouse): Pdgfrb, Sh3kbp1, Cblb
Shc-Grb2-mSos1 complex, EGF stimulated (mouse): Grb2, Gm5500, Sos1
Shc-Ship-Grb2 complex, IL-3 stimulated (mouse): Inpp5d, Gm5500, Grb2
Ship-Shc complex, IL-3 stimulated (mouse): Inpp5d, Gm5500
Shp2-Sos complex, FGF stimulated (mouse): Ptpn11, Sos1
Sin3-Hdac1-Sds3 complex (mouse): Sin3b, Suds3, Gm4864
Skeletal muscle sarcoglycan complex SGC, alpha-beta-epsilon-gamma (mouse): Sgcg, Sgce, Sgcb, Sgca
Skeletal muscle sarcoglycan complex SGC, alpha-beta-gamma-delta (mouse): Sgcg, Sgcd, Sgcb, Sgca
Skeletal muscle sarcoglycan complex SGC, beta-gamma-delta-zeta (mouse): Sgcg, Sgcd, Sgcb, Sgcz
Skeletal muscle sarcoglycan complex SGC, epsilon-beta-gamma-delta (mouse): Sgcg, Sgcd, Sgce, Sgcb
Slam-SAP complex (mouse): Slamf1, Sh2d1a
Slam-SAP-FynT complex (mouse): Slamf1, Sh2d1a, Fyn
Slam-SAP-SHIP complex (mouse): Slamf1, Inpp5d, Sh2d1a
